Organism: Homo sapiens
Source: ChEA3 tissue library, fibroblast
Content: genes co-expressed with the factor in samples of this tissue

Co-expressed genes (300):
RP11-256K9.1, RP5-849L7.1, PIEZO1P1, AC011225.1, RP11-369K17.2, PDCL3P6, RP11-478C1.8, AP004289.2, RP11-390G14.1, ELK3, LPXN, RP11-728K20.1, ARHGAP22, RP11-101P17.14, SAYSD1, SEMA7A, CKAP2L, AL672296.1, STX8P1, NT5E, FAM180A, VIM, TLCD3A, SH3KBP1, FOSL1,
SHCBP1, EMP1, HAS2, THBD, GDNF, SMTN, ESM1, OR1J4, CLMP, MAP4K4, NBPF8, RPSAP14, PPIAP2, MT2A, PRRX1, STEAP1, ITPRIPL2, SCARA3, CTD-2272D18.2, RP11-93K22.1, CAPN2, RASA3, TPTE2P4, RPS27P16, SLC4A1APP2,
GPR68, NENFP1, AC005752.10, RP11-1H15.1, TRNP1, KIF23, GNPNAT1, CLOCK, RP11-557B9.1, CD109, BLID, RP11-506B6.5, FAM167A, SUMO2P19, IKZF2, CENPE, ARHGAP18, CEP55, E2F7, PLAUR, PRC1, KIAA1549L, RPL7P43, PXN, DZIP1L,
MMP14, ANTXR2, RGMB, BIRC2, KITLG, IFNWP19, RP11-216N14.10, SLC25A28, ANKRD36P1, TUBB6, HS3ST3A1, GAS2L3, PPP1R3E, LRRC8C, ASPM, ITGA2, CD68, ANPEP, CEP170, SPRY2, NCEH1, TBC1D31, ERCC1, RASSF1, HAUS6P3,
KNL1, RP11-427P5.3, MDFIC, KIF14, SYNJ2, SH2B3, LRRFIP2, KIF20B, RPS2P32, ABLIM3, AK5, RP11-155G14.5, TUBA1C, FOXD1, SEC14L2, RASA1, KB-1517D11.2, VANGL1, RP11-575G13.2, ANO3, RASSF8, PDE8A, SCFD2, AKR1C1, MGLL,
STX1A, ITPRIP, SPHK1, FN1, NTSR1, NRP1, TPT1P2, TCF19, PRRX2, APCDD1L, KCTD9, CDK2AP1, ITGA5, UBA6, LINC00265-2P, SAP18P1, EVI2B, MSN, EPHB1, UBL3, PSMD2, TPM4, ERLIN1, ARHGAP21, IQGAP3,
SLC25A43, TFDP1, BMAL2, TMEM200A, CDCA8, NUF2, SGO2, SERPINE1, TBC1D19, SPDL1, GS1-111G14.1, CAST, SMC4, MEAK7, RP11-331H13.1, ITPR3, UAP1, BCAP29, XYLT1, PLP2, CLEC2B, GREM1, POP1, FAM169BP, GTSE1,
RALB, SNX9, ZFP91, IQGAP1, AC073621.2, RACGAP1, SLC17A9, TMEM158, TIPE3, EGLN3P1, MMP1, PBK, ACVR1C, WNT5B, PRR11, GLT8D1, ARHGAP11A, TUBB4B, NRIP3, CORO2B, CDCA3, IL11, CEP128, FRMD3, BAZ1A,
TFPI2, CDC20, KCNK2, NCAPG, SYNCRIP, KLF6, ANLN, NR3C1, EEF1B2P8, CBFB, BACE1, RP11-488L18.6, CTC-308K20.4, PPFIBP1, ARHGAP24, DCBLD2, RASA2, SMAGP, IGFBP3, NDUFAF5, INSYN2B, RGS17P1, BCL2L2, MSANTD3, SH3BP5L,
CTSL, CTSB, PITRM1, CNIH3, AC007256.5, CREB3L2, OPCML, PLEK2, AC006033.22, EXOSC9, TIMP3, ITGB1, CBR3, BTN2A3P, WIPF1, NEIL3, KCNQ5, CIP2A, CSGALNACT2, GREM2, SETD2, CCDC18, VEGFC, DRAP1, EGFR,
CDCA2, AKR1B10P2, TOMM34, HP1BP3, ABC13-48559800H2.2, ADGRL4, APPL2, CENPF, CEP20, FRMD6, RPL7P53, MBD2, STEAP3, MYOF, BAIAP2L2, HERC3, SLC49A3, PPP1R14B, ELN, TPX2, MTX3, CCDC89, HMGN1P13, PITPNC1, COL6A3,
CALU, CCNB1, MKI67, BRI3, PRKXP1, HJURP, SERTAD2, RP11-136H13.2, LRRC15, TNFRSF12A, ATL3, SLC38A12, HOXC5, DOCK10, ENO1P3, SERPINB8, HMMR, MBNL1, AHNAK2, CIT, GPSM2, RECQL, KNSTRN, METRNL, HTRA2

Transcription factor: RFX8 (regulatory factor X8)
